Cell type: Exc L2-3 LINC00507 DSG3, allen brain
Species: Homo sapiens
Database: Human Reference Atlas ASCT+B tables
Located in: Primary motor cortex
Organ: allen brain
References: Bakken, Trygve E et al. 2021. “Comparative Cellular Analysis of Motor Cortex in Human, Marmoset and Mouse.” Nature 598 (7879): 111–19. https://doi.org/10.1038/s41586-021-03465-8.; https://doi.org/10.1038/s41586-021-03465-8

Gene markers (3):
- LOC105379003 (uncharacterized LOC105379003)
- BDNF (brain derived neurotrophic factor)
- BMPR1B (bone morphogenetic protein receptor type 1B)
